GO term: response to fatty acid
Species: Xenopus laevis
Database: Gene Ontology annotations
Description: Any process that results in a change in state or activity of a cell or an organism (in terms of movement, secretion, enzyme production, gene expression, etc.) as a result of a fatty acid stimulus.
Identifier: GO:0070542
Parent terms: is a response to lipid; is a response to oxygen-containing compound
Aspect: biological process
Evidence codes: ISS sequence or structural similarity

Genes annotated directly (3):
- foxo1.L (forkhead box O1 L homeolog): acts upstream of or within, ISS
- foxo3.L (forkhead box O3 L homeolog): acts upstream of or within, ISS
- sox9.S (SRY-box 9 S homeolog): acts upstream of or within, ISS
